abnormal regulation of cell growth
Schizosaccharomyces pombe, PomBase single-locus phenotype annotations

A regulation phenotype in which regulation of vegetative cell growth is abnormal.

Identifier: FYPO:0001392
Synonyms: abnormal regulation of vegetative cell growth
Parent terms: is a regulation phenotype during vegetative growth; is a abnormal cellular process during vegetative growth

Genes whose perturbation gives this phenotype (1):
- cdr2 (serine/threonine protein kinase Cdr2): cdr2-T166A (amino_acid_mutation, Not assayed or wild type, microscopy) PMID:30639107
